Organism: Homo sapiens
Source: CellMarker 2.0
Tissue: Breast
Condition: normal

Marker genes (2):
- CD24 (CD24 molecule): experiment (PMID 23768049)
- CD44 (CD44 molecule (IN blood group)): experiment (PMID 23768049)

Cell type: Epithelial progenitor cell, Breast
Papers: Profiling of normal and malignant breast tissue show CD44high/CD24low phenotype as a predominant stem/progenitor marker when used in combination with Ep-CAM/CD49f markers. BMC cancer 2013 (PMID 23768049)
